Organism: Drosophila melanogaster
Source: Alliance of Genome Resources disease annotations
Evidence codes: IEA electronic annotation

Associated genes (3):
- btl (breathless): marker via orthology, IEA based on FGFR3 (Hsa)
- htl (heartless): marker via orthology, IEA based on FGFR3 (Hsa)
- rictor (rapamycin-insensitive companion of Tor): marker via orthology, IEA based on RICTOR (Hsa)

Further genes annotated to more specific terms (20):
- CD98hc (CD98 heavy chain)
- CycD (Cyclin D)
- D (Dichaete)
- Diap1 (Death-associated inhibitor of apoptosis 1)
- Diap2 (Death-associated inhibitor of apoptosis 2)
- Eaat1 (Excitatory amino acid transporter 1)
- Egfr (Epidermal growth factor receptor)
- FANCI (Fanconi anemia complementation group I)
- Fancl (fancl)
- Fancm (Fanconi anemia group M helicase)
- frtz (fritz)
- gb (genderblind)
- hop (hopscotch)
- JhI-21 (Juvenile hormone Inducible-21)
- Jra (Jun-related antigen)
- kay (kayak)
- Mkk4 (MAP kinase kinase 4)
- mnd (minidiscs)
- p53 (p53)
- Psi (P-element somatic inhibitor)

Disease: Tongue Neoplasms
Tumors or cancer of the TONGUE.
Identifier: DOID:9005873
Synonyms: tongue neoplasm; tongue neoplasms
Parent terms: is a tongue disease; is a Mouth Neoplasms
Child terms with annotated genes: congenital heart defects, hamartomas of tongue, and polysyndactyly (1); tongue cancer (19)
